GO term: androgen catabolic process
Species: Homo sapiens
Database: Gene Ontology annotations
Description: The chemical reactions and pathways resulting in the breakdown of androgens, C19 steroid hormones that can stimulate the development of male sexual characteristics.
Identifier: GO:0006710
Synonyms: androgen breakdown; androgen catabolism; androgen degradation
Parent terms: is a steroid catabolic process; is a androgen metabolic process; is a hormone catabolic process
Aspect: biological process
Evidence codes: IDA direct assay; IEA electronic annotation; TAS traceable author statement

Genes annotated directly (5):
- SRD5A1 (steroid 5 alpha-reductase 1): involved in, IEA
- HSD17B11 (hydroxysteroid 17-beta dehydrogenase 11): involved in, IDA PMID:12697717
- CYP19A1 (cytochrome P450 family 19 subfamily A member 1): involved in, IDA PMID:26482249
- SPP1 (secreted phosphoprotein 1): involved in, IDA PMID:26482249
- HSD17B6 (hydroxysteroid 17-beta dehydrogenase 6): involved in, TAS PMID:9188497
